# Benign neonatal epilepsy

Organism: Homo sapiens
Source: DisGeNET, all sources
Class: Disease or Syndrome

Score 0.3 or more (1):
KCNQ2

Score 0.1 to 0.3 (1):
- KCNQ3 (potassium voltage-gated channel subfamily Q member 3)

Score below 0.1, mostly text-mined (4):
KCNA1 MC3R KCNQ5 PRRT2

UMLS: C0270851
